GSK737
Homo sapiens, Probes & Drugs

Targets (4):
- BRD2 (bromodomain containing 2): biochemical pActivity 5.5
- BRD3 (bromodomain containing 3): biochemical pActivity 6.0
- BRD4 (bromodomain containing 4): biochemical pActivity 6.3
- KCNH2 (potassium voltage-gated channel subfamily H member 2): biochemical pActivity 4.4
